microRNA set: DNA binding, bending (GO:0008301)
Species: Mus musculus
Database: miEAA, GO Annotations indirect mature

microRNAs (27):
mmu-let-7a-5p, mmu-miR-1195, mmu-miR-1197-3p, mmu-miR-142a-3p, mmu-miR-1894-5p, mmu-miR-1929-5p, mmu-miR-1936, mmu-miR-196a-5p, mmu-miR-206-3p, mmu-miR-212-3p, mmu-miR-216a-5p, mmu-miR-216b-5p, mmu-miR-26b-5p, mmu-miR-290a-5p, mmu-miR-292a-5p, mmu-miR-298-5p, mmu-miR-3089-5p, mmu-miR-33-5p, mmu-miR-344-3p, mmu-miR-344c-3p, mmu-miR-3473c, mmu-miR-449a-5p, mmu-miR-471-5p, mmu-miR-692, mmu-miR-709,
mmu-miR-743a-3p, mmu-miR-743b-3p
